Gene list: PMC5608510-elife-28482-supp3.docx-1-Supplementary File 3B Ingenuity Pathway Analysis Categories Associated With Coregulator-Dependent AR Target Gene Sets AR
Species: Homo sapiens
Database: Enrichr library Rummagene transcription factors
Study: PMC5608510
Set type: gene sets mined from supplementary tables of open-access papers
Resource: https://rummagene.com/

Genes (13):
EP300, FHL2, HTATIP2, KAT5, KDM1A, NCOA1, NCOA2, NCOA3, PARK7, PKN1, SMARCA4, SMARCC1, WDR77
